# laminin-4 complex

Organism: Homo sapiens
Source: Harmonizome dataset COMPARTMENTS Text-mining Protein Localization Evidence Scores
Set type: cellular component
Association: protein-cellular component associations from automated text-mining of biomedical literature
Measurement: association by text-mining

A laminin complex composed of alpha2, beta2 and gamma1 polypeptide chains. (Gene Ontology, GO_0005609)

Genes (11):
- LAMB2 (laminin subunit beta 2)
- LAMA2 (laminin subunit alpha 2)
- ITGA7 (integrin subunit alpha 7)
- RFXANK (regulatory factor X associated ankyrin containing protein)
- ITGA1 (integrin subunit alpha 1)
- COL4A1 (collagen type IV alpha 1 chain)
- BAG1 (BAG cochaperone 1)
- NID1 (nidogen 1)
- MAPK14 (mitogen-activated protein kinase 14)
- FYN (FYN proto-oncogene, Src family tyrosine kinase)
- DMD (dystrophin)
